Gene list: TG(22:0/18:3(9Z,12Z,15Z)/18:4(6Z,9Z,12Z,15Z))
Species: Homo sapiens
Database: Harmonizome dataset HMDB Metabolites of Enzymes
Link: http://www.hmdb.ca/metabolites/HMDB46850
Set type: metabolite
Association: protein-metabolite associations by manual literature curation
Measurement: association by literature curation

Genes (34):
- PNLIPRP2 (pancreatic lipase related protein 2 (gene/pseudogene))
- P4HB (prolyl 4-hydroxylase subunit beta)
- PNPLA4 (patatin like domain 4, phospholipase and triacylglycerol lipase)
- APOC3 (apolipoprotein C3)
- CETP (cholesteryl ester transfer protein)
- PNPLA3 (patatin like domain 3, 1-acylglycerol-3-phosphate O-acyltransferase)
- MTTP (microsomal triglyceride transfer protein)
- LIPF (lipase F, gastric type)
- PLB1 (phospholipase B1)
- CEL (carboxyl ester lipase)
- MOGAT2 (monoacylglycerol O-acyltransferase 2)
- APOB (apolipoprotein B)
- LIPA (lipase A, lysosomal acid type)
- DGAT1 (diacylglycerol O-acyltransferase 1)
- CPT2 (carnitine palmitoyltransferase 2)
- MOGAT3 (monoacylglycerol O-acyltransferase 3)
- LIPG (lipase G, endothelial type)
- MGLL (monoglyceride lipase)
- APOE (apolipoprotein E)
- APOA5 (apolipoprotein A5)
- DGAT2 (diacylglycerol O-acyltransferase 2)
- PNLIP (pancreatic lipase)
- CD36 (CD36 molecule (CD36 blood group))
- CES1 (carboxylesterase 1)
- LIPE (lipase E, hormone sensitive type)
- MOGAT1 (monoacylglycerol O-acyltransferase 1)
- PNLIPRP1 (pancreatic lipase related protein 1)
- SLC27A1 (solute carrier family 27 member 1)
- APOA4 (apolipoprotein A4)
- LPL (lipoprotein lipase)
- APOA1 (apolipoprotein A1)
- LIPC (lipase C, hepatic type)
- CPT1B (carnitine palmitoyltransferase 1B)
- CPT1A (carnitine palmitoyltransferase 1A)
